Disease: immunodeficiency 33
Species: Rattus norvegicus
Database: Rat Genome Database disease ontology annotations
Description: A combined immunodeficiency characterized by early-onset severe infection and variable immunological abnormalities that has material basis in hemizygous mutation in the IKBKG gene on chromosome Xq28.
Identifier: DOID:0112003
Synonyms: AMCBX1; atypical mycobacterial infection, disseminated, X-linked 1; Atypical Mycobacterial Infection, Familial Disseminated, X-Linked 1; atypical mycobacteriosis, familial, X-linked 1; IMD33; IMMUNODEFICIENCY 33, MYCOBACTERIOSIS, X-LINKED
Parent terms: is a X-linked recessive disease; is a combined immunodeficiency; is a Nontuberculous Mycobacterium Infections
Evidence codes: ISO sequence orthology

Genes annotated directly (1):
- Ikbkg (inhibitor of nuclear factor kappa B kinase regulatory subunit gamma): ISO from CTD; ISO from OMIM; ISO from ClinVar PMID:15229184
